Organism: Xenopus tropicalis
Source: Alliance of Genome Resources disease annotations
Evidence codes: IEA electronic annotation

Associated genes (1):
- gnb4 (guanine nucleotide binding protein (G protein), beta polypeptide 4): implicated via orthology, IEA based on GNB4 (Hsa)

Disease: Charcot-Marie-Tooth disease dominant intermediate F
A Charcot-Marie-Tooth disease intermediate type that has material basis in heterozygous mutation in the GNB4 gene on chromosome 3q28.
Identifier: DOID:0110206
Synonyms: autosomal dominant intermediate Charcot-Marie-Tooth disease type F; CMTDIF; GNB4-RELATED CONDITION
Parent terms: is a Charcot-Marie-Tooth disease intermediate type; is a autosomal dominant disease
